Curated Gene Ontology annotations of one organism
Evidence codes: ISS sequence or structural similarity

DNA geometric change (biological process, GO:0032392)
- N327_07756 (HMG box domain-containing protein): involved in, ISS

activation of GTPase activity (biological process, GO:0090630)
- N327_06515 (Syndecan): involved in, ISS

calcium-mediated signaling (biological process, GO:0019722)
- N327_03210 (G-protein coupled receptors family 1 profile domain-containing protein): involved in, ISS

chondrocyte development (biological process, GO:0002063)
- N327_04305 (receptor protein serine/threonine kinase): involved in, ISS

endochondral bone morphogenesis (biological process, GO:0060350)
- N327_04305: involved in, ISS
- N327_06229 (Bone morphogenetic protein receptor type-2): involved in, ISS

epithelial to mesenchymal transition involved in endocardial cushion formation (biological process, GO:0003198)
- N327_13803 (Ribosome receptor lysine/proline rich domain-containing protein): involved in, ISS

mesenchyme migration (biological process, GO:0090131)
- N327_07894 (Actin, aortic smooth muscle): involved in, ISS

muscle cell proliferation (biological process, GO:0033002)
- N327_03146 (Growth/differentiation factor 8): involved in, ISS

negative regulation of DNA-templated transcription (biological process, GO:0045892)
- N327_05822 (c-SKI SMAD4-binding domain-containing protein): involved in, ISS

negative regulation of appetite (biological process, GO:0032099)
- N327_11815 (Glucagon / GIP / secretin / VIP family domain-containing protein): involved in, ISS

negative regulation of chondrocyte proliferation (biological process, GO:1902731)
- N327_04305: involved in, ISS

negative regulation of gene expression (biological process, GO:0010629)
- N327_04534 (Hepatocyte growth factor): involved in, ISS (occurs in skeletal muscle satellite cell); involved in, ISS

negative regulation of myoblast proliferation (biological process, GO:2000818)
- N327_03146: involved in, ISS

negative regulation of satellite cell differentiation (biological process, GO:1902725)
- N327_03146: involved in, ISS
- N327_06515: involved in, ISS
- N327_04534: involved in, ISS

negative regulation of skeletal muscle satellite cell proliferation (biological process, GO:1902723)
- N327_03146: involved in, ISS
- N327_06515: involved in, ISS

positive regulation of cartilage development (biological process, GO:0061036)
- N327_04305: involved in, ISS
- N327_06229: involved in, ISS

positive regulation of gene expression (biological process, GO:0010628)
- N327_04534: involved in, ISS (occurs in skeletal muscle satellite cell); involved in, ISS
- N327_07894: involved in, ISS (has input UniProtKB:E1C3A6)

positive regulation of protein localization to plasma membrane (biological process, GO:1903078)
- N327_06515: involved in, ISS

positive regulation of protein phosphorylation (biological process, GO:0001934)
- N327_04534: involved in, ISS (occurs in skeletal muscle satellite cell)

positive regulation of protein tyrosine kinase activity (biological process, GO:0061098)
- N327_06515: involved in, ISS

positive regulation of skeletal muscle satellite cell proliferation (biological process, GO:1902724)
- N327_04534: involved in, ISS

proteoglycan biosynthetic process (biological process, GO:0030166)
- N327_04305: involved in, ISS
- N327_06229: involved in, ISS

regulation of protein localization to plasma membrane (biological process, GO:1903076)
- N327_06515: involved in, ISS

response to antibiotic (biological process, GO:0046677)
- N327_05413 (Histidine kinase/HSP90-like ATPase domain-containing protein): involved in, ISS

response to cold (biological process, GO:0009409)
- N327_05413: involved in, ISS

response to heat (biological process, GO:0009408)
- N327_05413: involved in, ISS

response to xenobiotic stimulus (biological process, GO:0009410)
- N327_08484 (Aryl hydrocarbon receptor nuclear translocator): involved in, ISS

sarcomere organization (biological process, GO:0045214)
- N327_06126 (Alpha-actinin-1): involved in, ISS (occurs in skeletal muscle myoblast)

skeletal muscle fiber development (biological process, GO:0048741)
- N327_06126: involved in, ISS (occurs in skeletal muscle myoblast)

skeletal muscle satellite cell migration (biological process, GO:1902766)
- N327_06515: involved in, ISS

wound healing, spreading of cells (biological process, GO:0044319)
- N327_06515: involved in, ISS

aryl hydrocarbon receptor complex (cellular component, GO:0034751)
- N327_08484: part of, ISS

axon (cellular component, GO:0030424)
- N327_10145 (Neuronal acetylcholine receptor subunit alpha-7): located in, ISS (part of midbrain; part of diencephalic nucleus; part of neuropil)
- N327_11148 (Neuronal acetylcholine receptor subunit alpha-7): located in, ISS (part of midbrain; part of diencephalic nucleus; part of neuropil)

bicellular tight junction (cellular component, GO:0005923)
- N327_06126: located in, ISS

cell body (cellular component, GO:0044297)
- N327_07894: located in, ISS (part of mesenchymal stem cell)

cell leading edge (cellular component, GO:0031252)
- N327_06126: located in, ISS
- N327_07095 (Cysteine and glycine-rich protein 1): located in, ISS

cytoplasm (cellular component, GO:0005737)
- N327_13755 (Aquaporin-5): located in, ISS (part of crypt of Lieberkuhn of jejunum)
- N327_07011 (Eukaryotic translation initiation factor 2 subunit 1): located in, ISS
- N327_12415 (Eukaryotic translation initiation factor 4E): located in, ISS
- N327_10145: located in, ISS (part of midbrain; part of diencephalic nucleus; part of neuropil)
- N327_11148: located in, ISS (part of midbrain; part of diencephalic nucleus; part of neuropil)
- N327_07095: located in, ISS
- N327_07894: located in, ISS (part of mesenchymal stem cell)
- N327_05413: located in, ISS

cytoskeleton (cellular component, GO:0005856)
- N327_05025 (Actin, cytoplasmic 1): located in, ISS

dendrite (cellular component, GO:0030425)
- N327_10145: located in, ISS (part of midbrain; part of diencephalic nucleus; part of neuropil)
- N327_11148: located in, ISS (part of midbrain; part of diencephalic nucleus; part of neuropil)

dense body (cellular component, GO:0097433)
- N327_05025: located in, ISS
- N327_06126: located in, ISS

extracellular region (cellular component, GO:0005576)
- N327_03146: located in, ISS
- N327_13803: located in, ISS

filopodium (cellular component, GO:0030175)
- N327_07894: located in, ISS (part of mesenchymal stem cell)

focal adhesion (cellular component, GO:0005925)
- N327_05025: located in, ISS
- N327_06126: located in, ISS
- N327_07095: located in, ISS
- N327_12055 (Paxillin): located in, ISS

inner dense plaque of desmosome (cellular component, GO:0090637)
- N327_06126: located in, ISS

lamellipodium (cellular component, GO:0030027)
- N327_06126: located in, ISS
- N327_07894: located in, ISS (part of mesenchymal stem cell)

lateral plasma membrane (cellular component, GO:0016328)
- N327_06126: located in, ISS

nucleus (cellular component, GO:0005634)
- N327_02308 (Nuclear respiratory factor 1 NLS/DNA-binding dimerisation domain-containing protein): located in, ISS
- N327_05822: located in, ISS
- N327_05413: located in, ISS

outer dense plaque of desmosome (cellular component, GO:0090636)
- N327_06126: located in, ISS

perikaryon (cellular component, GO:0043204)
- N327_10145: located in, ISS (part of midbrain; part of diencephalic nucleus; part of neuropil)
- N327_11148: located in, ISS (part of midbrain; part of diencephalic nucleus; part of neuropil)

perinuclear region of cytoplasm (cellular component, GO:0048471)
- N327_12415: located in, ISS
- N327_13803: located in, ISS

plasma membrane (cellular component, GO:0005886)
- N327_05025: located in, ISS
- N327_03210: located in, ISS
- N327_08737 (Protein kinase C alpha type): located in, ISS
- N327_12055: located in, ISS

sarcolemma (cellular component, GO:0042383)
- N327_06126: located in, ISS

secretory granule (cellular component, GO:0030141)
- N327_13803: located in, ISS

smooth muscle dense body (cellular component, GO:0030486)
- N327_06126: located in, ISS

stress fiber (cellular component, GO:0001725)
- N327_06126: located in, ISS
- N327_07095: located in, ISS
- N327_12055: located in, ISS

terminal web (cellular component, GO:1990357)
- N327_06126: located in, ISS

transcription regulator complex (cellular component, GO:0005667)
- N327_05822: part of, ISS
- N327_08484: part of, ISS

zonula adherens (cellular component, GO:0005915)
- N327_06126: located in, ISS

DNA binding, bending (molecular function, GO:0008301)
- N327_07756: enables, ISS

DNA-binding transcription factor binding (molecular function, GO:0140297)
- N327_05822: enables, ISS
- N327_12415: enables, ISS

G protein-coupled receptor activity (molecular function, GO:0004930)
- N327_03210: enables, ISS

RNA polymerase II cis-regulatory region sequence-specific DNA binding (molecular function, GO:0000978)
- N327_02308: enables, ISS

alpha-actinin binding (molecular function, GO:0051393)
- N327_06126: enables, ISS

aryl hydrocarbon receptor binding (molecular function, GO:0017162)
- N327_08484: enables, ISS

bubble DNA binding (molecular function, GO:0000405)
- N327_07756: enables, ISS

calcium ion binding (molecular function, GO:0005509)
- N327_04820 (Troponin C, slow skeletal and cardiac muscles): enables, ISS

core promoter sequence-specific DNA binding (molecular function, GO:0001046)
- N327_08484: enables, ISS

enzyme binding (molecular function, GO:0019899)
- N327_12415: enables, ISS

eukaryotic initiation factor 4G binding (molecular function, GO:0031370)
- N327_12415: enables, ISS

four-way junction DNA binding (molecular function, GO:0000400)
- N327_07756: enables, ISS

peptide hormone binding (molecular function, GO:0017046)
- N327_03210: enables, ISS

protein domain specific binding (molecular function, GO:0019904)
- N327_05822: enables, ISS

protein heterodimerization activity (molecular function, GO:0046982)
- N327_08484: enables, ISS

protein homodimerization activity (molecular function, GO:0042803)
- N327_02308: enables, ISS
- N327_05822: enables, ISS
- N327_06126: enables, ISS

sequence-specific DNA binding (molecular function, GO:0043565)
- N327_05822: enables, ISS

supercoiled DNA binding (molecular function, GO:0097100)
- N327_07756: enables, ISS

transmembrane signaling receptor activity (molecular function, GO:0004888)
- N327_03210: enables, ISS

vinculin binding (molecular function, GO:0017166)
- N327_06126: enables, ISS
- N327_12055: enables, ISS

Organism: Fulmarus glacialis
